Shock, Hemorrhagic
Homo sapiens, miEAA, HMDD precursor

microRNAs (2):
- hsa-mir-126
- hsa-mir-29a
